Organism: Homo sapiens
Source: Harmonizome dataset MiRTarBase microRNA Targets
Set type: microRNA
Association: target gene-microRNA associations from low-throughput or high-throughput microRNA targeting studies
Measurement: association by data aggregation

Genes (89):
FNBP1L, FIS1, TPBG, ALYREF, CD47, PTCD1, LIMS1, RUFY3, GIGYF2, MTA2, CDC5L, ZNF511, FBXO33, PRKCA, ZBTB9, TMOD3, MYO19, TUBB3, PRC1, SEC13, UTRN, ANKRD13D, MORF4L2, SNAP29, HNRNPA3,
DHX9, CSF1, RPL9, MYH10, DIP2C, TRIM28, SRSF1, HMGN4, TPD52, THOP1, UBE2O, THADA, EPHA4, STAMBP, XRCC6, HNRNPF, RPLP0, FANCI, ANKRD13B, PRRC2B, MKI67, GPLD1, OTUD5, PPP1R13B, MDC1,
ORC2, CWC25, PUS7, TP53BP1, MYBL2, RRP1B, H4C4, TAF9, CCT7, MAP1S, OGFR, EEF1A1, TLE3, ASB1, TMEM185A, DDX6, CTSZ, FANCD2, TUBB, EBNA1BP2, NUCKS1, PRMT2IP, YTHDC2, NDRG1, PPP1CB,
DROSHA, PJA2, DNAJB9, SERBP1, PAICS, RPS15, OSBP, NABP2, PDE4DIP, KDM4A, BTAF1, H4C15, HSPA1B, ELF4

Gene list: hsa-miR-505-3p
Link: http://mirtarbase.mbc.nctu.edu.tw/php/detail.php?mirtid=MIRT016250
